# apical protein localization

Organism: Danio rerio
Source: ZFIN single-gene phenotypes, by affected structure or process
Aspect: biological process

Any process in which a protein is transported to, or maintained in, apical regions of the cell.

Genes whose perturbation gives this phenotype (6):
- atp6ap1b (ATPase H+ transporting accessory protein 1b): (disrupted) atp6ap1b<pd1209/pd1209>; pd1044Tg ZDB-PUB-200426-13
- dctn1a (dynactin subunit 1a): (disrupted) AB + MO1-dctn1a ZDB-PUB-070907-33
- dctn2 (dynactin subunit 2): (disrupted) dctn2<jj50/jj50>; mi2001Tg ZDB-PUB-090814-9
- pafah1b1b (platelet-activating factor acetylhydrolase 1b, regulatory subunit 1b): (disrupted) AB + MO1-pafah1b1b + MO2-pafah1b1b ZDB-PUB-070907-33
- ptprbl (protein tyrosine phosphatase receptor type B, like): (disrupted) y1Tg + MO2-ptprbl ZDB-PUB-130418-14; (disrupted) y1Tg + MO1-ptprbl ZDB-PUB-130418-14
- sdc2 (syndecan 2): (disrupted) twu34Tg + MO5-sdc2 ZDB-PUB-090828-15; (disrupted) twu34Tg + MO4-sdc2 ZDB-PUB-090828-15

Identifier: GO:0045176
Synonyms: apical protein localisation; establishment and maintenance of apical protein localization; establishment and maintenance of protein localization in apical part of cell
Parent terms: is a intracellular protein localization
